GO term: regulation of cyclin-dependent protein serine/threonine kinase activity
Species: Rattus norvegicus
Database: Gene Ontology annotations
Description: Any process that modulates the frequency, rate or extent of cyclin-dependent protein serine/threonine kinase activity.
Identifier: GO:0000079
Synonyms: regulation of CDK activity
Parent terms: is a regulation of protein serine/threonine kinase activity
Child terms with annotated genes: negative regulation of cyclin-dependent protein serine/threonine kinase activity (2); positive regulation of cyclin-dependent protein serine/threonine kinase activity (2)
Aspect: biological process
Evidence codes: IDA direct assay

Genes annotated directly (2):
- Cdk5rap1 (CDK5RAP1 mitochondrial tRNA methylthiotransferase): involved in, IDA PMID:10721722
- Cdk5rap3 (CDK5 regulatory subunit associated protein 3): involved in, IDA PMID:10721722

Further genes annotated to more specific terms (3):
Apc, Psmd10, Spdya
